Organism: Homo sapiens
Source: Enrichr library Rare Diseases AutoRIF ARCHS4 Predictions
Set type: genes associated with a disease
Resource: https://amp.pharm.mssm.edu/geneshot/

Genes (200):
ABL1, ACTN1, ADAM9, ADAMTS2, ADAMTS7, ADGRA2, AFAP1, AGT, ANTXR1, APOH, APP, ARFGAP1, ARHGEF17, ATRN, BCAR1, BMP1, BOK, C2, C4A, CALR, CALU, CAVIN1, CCN2, CD151, CD248,
CD276, CDC42BPB, CDC42EP1, CDC50A, CDH11, CHPF, CHPF2, CKAP4, CLIC4, CLIP2, COL12A1, COL16A1, COL18A1, COL1A1, COL27A1, COL4A2, COL5A1, COL5A2, COL6A1, COL6A2, COL6A3, CREB3L1, CRIM1, CTIF, CTNNA1,
CYB5R3, DAB2IP, DAPK3, DBN1, DCTN1, DKK3, DOCK1, DYNC1H1, ECE1, EFEMP2, EHD2, EMC1, EMILIN1, ENG, EPB41L2, EVC, EXT1, EXT2, F2, FAM20C, FBLN5, FBN1, FERMT2, FKBP10, FKBP9,
FLNA, FN1, FRMD6, FSCN1, FSTL1, GALNT2, GANAB, GAS6, GLUD1, GNA12, GPC1, GPR176, HDLBP, HEG1, HS6ST1, HTRA1, IGFBP4, ITGB1, ITGB5, ITIH3, KIRREL1, LAMA4, LAMB1, LAMB2, LAMC1,
LAMP1, LASP1, LMNA, LOX, LOXL1, LOXL2, LRP1, LSS, LTBP2, MAP4, MAP4K4, MEGF8, MFGE8, MGAT4B, MMP14, MMP2, MRC2, MRGPRF, MST1P2, MTSS2, MXRA8, MYL9, MYO1C, NAGLU, NDST1,
NFE2L1, NIBAN2, NID1, NID2, NOMO1, NOMO2, NUCB1, P3H1, P3H3, P4HB, PARVA, PCOLCE, PDGFRB, PLOD1, PLOD3, PLXNA1, PLXND1, POFUT2, PROC, PTK7, PTMS, PTPRS, PTTG1IP, PVR, PXDC1,
PXDN, RCN1, RCN3, RECK, RPS6KA2, RRBP1, SCARA3, SCARF2, SCRN1, SDF4, SEC23A, SEC61A1, SELENON, SEMA4G, SEPTIN11, SERPINF2, SERPINH1, SH3BP4, SH3PXD2A, SH3PXD2B, SHC1, SLC12A4, SLC16A3, SLC39A14, SLC39A7,
SPARC, SPTAN1, SPTBN1, SURF4, SYDE1, TAGLN, TAOK2, TF, THY1, TIMP2, TNS3, TPM4, TRAM2, TRIO, TSPAN4, TSPAN9, TTYH3, UBFD1, UGGT1, VASN, VAT1, VIM, WNT5B, ZC3H7B, ZNF469

Gene set: Hydranencephaly
